Organism: Homo sapiens
Source: Harmonizome dataset Pathway Commons Protein-Protein Interactions
Set type: interacting protein
Association: protein-protein associations from low-throughput or high-throughput protein-protein interaction data
Measurement: association by data aggregation

Genes (93):
TSC2, FOXO3, C1QBP, YWHAB, USP8, HLA-DPA1, RAB11FIP2, TBC1D1, LMO7, AFDN, BACE1, HLA-DRB5, BRAF, NADK, RASSF8, HLA-DRA, DENND4A, HDAC4, MAST2, SLC25A6, TP53BP2, KIF1C, KIF5B, IRS2, KSR1,
HLA-DPB1, KLC4, BAD, LIMA1, KLC2, PARD3, ABLIM1, YWHAZ, TSC1, CRTC1, CEP250, MARK2, PTPN14, KIF5A, DCAF7, OSBPL3, HLA-DRB1, MARK3, MAP3K2, RAB11FIP1, YWHAQ, PAK4, MAST3, SHROOM2, YWHAH,
HLA-DRB4, HLA-DQA2, PRKCI, CUL2, PDZD11, RAF1, HLA-DQB1, TRIP11, DYNC1I1, HSPA8, AKT1S1, KIF5C, ARAF, LARP1, PFKFB2, LSR, CGN, HLA-DQA1, KIF23, ZFP36L2, SRGAP2, CDK18, BAIAP2, HLA-DRB3, EIF4E2,
CLASP1, BCAR1, VAMP8, TIAM1, CROCC, HDAC7, PKP2, KIF1B, YWHAG, HLA-DQB2, RABEP1, CLASP2, TBC1D4, YWHAE, KLC1, REEP1, CSNK1A1, FAM53C

Set: KLC3
kinesin light chain 3. This gene encodes a member of the kinesin light chain gene family. Kinesins are molecular motors involved in the transport of cargo along microtubules, and are composed of two kinesin heavy chain (KHC) and two kinesin light chain (KLC) molecules. KLCs are thought to typically be involved in binding cargo and regulating kinesin activity. In the rat, a protein similar to this gene product is expressed in post-meiotic spermatids, where it associates with structural components of sperm tails and mitochondria. [provided by RefSeq, Jul 2008] (NCBI Entrez Gene Database, 147700)
Link: http://www.ncbi.nlm.nih.gov/gene/147700
